# Polycystic ovaries

Organism: Homo sapiens
Source: Enrichr library PheWeb 2019
Set type: genes mapped to variants associated with a trait
Resource: http://pheweb.sph.umich.edu/

Genes (24):
- ADAMTS3 (ADAM metallopeptidase with thrombospondin type 1 motif 3)
- ARNT2 (aryl hydrocarbon receptor nuclear translocator 2)
- CHRM3 (cholinergic receptor muscarinic 3)
- FAM219A (family with sequence similarity 219 member A)
- FMN2 (formin 2)
- GPM6B (glycoprotein M6B)
- JPH1 (junctophilin 1)
- LRRFIP1 (LRR binding FLII interacting protein 1)
- LY96 (lymphocyte antigen 96)
- MC4R (melanocortin 4 receptor)
- MDS2 (myelodysplastic syndrome 2 translocation associated)
- MSRA (methionine sulfoxide reductase A)
- MYOM2 (myomesin 2)
- NOS1AP (nitric oxide synthase 1 adaptor protein)
- OXT (oxytocin/neurophysin I prepropeptide)
- PEAK1 (pseudopodium enriched atypical kinase 1)
- PRELID2 (PRELI domain containing 2)
- RBM20 (RNA binding motif protein 20)
- ROBO2 (roundabout guidance receptor 2)
- SHROOM3 (shroom family member 3)
- STARD6 (StAR related lipid transfer domain containing 6)
- STMN2 (stathmin 2)
- TLE1 (TLE family member 1, transcriptional corepressor)
- TRPS1 (transcriptional repressor GATA binding 1)
